Homeodomain interacting protein kinase family (HIPK)
Homo sapiens, HGNC gene groups

The homeodomain interacting protein kinases are a family of nuclear dual-specificity serine/threonine and tyrosine kinases that belong to the CMGC superfamily of protein kinases. HIPKs act as transcriptional regulators and corepressors for homeodomain transcription factors and regulate a diverse range of cellular functions, including cytokinesis and apoptosis, ultimately playing roles in adipogenesis, tumor suppression, angiogenesis, and inflammation. Based on similarity of the kinase domain sequence, HIPK kinases are most closely related to DYRK kinases. Three of four HIPK protein kinases in humans, HIPK1, HIPK2, HIPK3, and HIPK4, share a common domain architecture. HIPK1–3 consist of a highly conserved N-terminal kinase domain and several C-terminal regulatory domains including the homeoprotein-interacting domain (HID). HIPK4 stands out as a unique family member because it consists of only a kinase domain. References: PMID:31341017.

Identifier: HGNC group 3446
Parent terms: subgroup of CMGC kinase families

Members (4):
HIPK1, HIPK2, HIPK3, HIPK4
